Organism: Homo sapiens
Source: ChEA3 tissue library, upper GI
Content: genes co-expressed with the factor in samples of this tissue

Co-expressed genes (300):
HSPA1A, RP11-757C15.4, MVB12A, NRIP3, KRT8P51, MSX2, ENPP7P10, IL17B, ATAD2B, NOL8, AC105402.3, EGR1, FOSB, RPUSD2, CNGA3, GAS1, ZNF559-ZNF177, HSPA1B, RP11-112N19.2, FTH1P3, PSTK, ATF2, ACOX3, RP11-613F7.1, EFNB3,
RP11-161H23.8, IL17RD, TSPYL2, TMEM213, COL24A1, KLF4, PTMAP8, RP11-95P9.1, PRX, RP11-261C10.7, PHF21A, FAN1, RP11-558O12.1, AP000866.1, METTL15, ZNF449, OR2A9P, ABCG5, FBXO5, PGGT1B, IER5, HYPK, FRMD8P1, PGAM1P5, CCN2,
METTL6, SRGAP2D, CMB9-22P13.1, WHAMMP2, CD55, ELOCP33, CYP27C1, RADIL, AC013399.3, HSPE1, SIK1, GPC4, ZNF618, SNX7, PPP1R8, EMC10, FAM133CP, SOST, H2BW2, SNAI1, CPHL1P, CLMN, GATAD2B, TWIST2, COA5,
CITED2, CBX4, GDF6, DIP2B, COLGALT2, ANKRD36BP1, GFM2, YBEY, MYLIP, MSANTD2, MDGA1, GPANK1, DUSP1, ZFHX4, CHD1, CELP, RP11-477G18.1, CHST3, ZNF100, RP11-615I16.1, CTD-2369P2.12, MAGOH, SCFD1, CASP14, PIP4P2,
CALN1, EID3, NCMAP, RP3-423B22.5, DDX31, AC010240.2, RPS2P52, GPCPD1, ZNF354A, DNAJB1, IER2, SFMBT2, RPL32P34, CYCS, DUSP19, TAF7, HNF4G, RP11-428G5.7, CA5BP1, FTH1P10, TECPR1, AC013429.5, PSORS1C1, ZKSCAN8, C10orf71,
ESD, SLC9A7P1, TSLIG1, IGDCC3, PLEKHA5, RP11-377D9.1, ERLIN1, TNRC6C, PMS2P3, HOXC4, THSD7A, CAPN6, KLF2, HDAC6, ZNF90P1, GFPT1, BTG1, JUN, CASTOR1, ORC6, TNFAIP6, ANKDD1B, CYP1B1, CNNM3, RP11-159H22.1,
RP11-57C13.5, VWA5B1, TECR, FAM133B, RP11-599B13.6, ROR1, SS18L1, UPF3AP2, IRF1, FGF22, ZNF214, THUMPD3, FIBIN, STAT4, FGF1, PEG3, SOCS6, SEC63, INTS9, RFX6, P4HA3, TBCCD1, EPHA4, MCOLN2, RPP21,
RAB28, SRSF7, COX6B2, RPL21P8, DNAJC25-GNG10, TSACC, NFKBIZ, PA2G4P2, DUSP6, FREM1, PBX1, PPP1R15A, TENT5A, GLA, AKR7L, BTG2, SGCB, TMEM50A, SNIP1, BRCA2, AC005086.2, USP1, DEPDC5, HAP1, LRRC3,
LOXL1, DENND2A, NR4A1, MAU2, TPM4P1, EPS15P1, BMP1, SETBP1, ZNF99, SEC24A, SEMA6C, PTN, TMEM160, PES1P2, PRSS35, UBE2M, VIL1, SERTAD1, OTUD1, UFSP2, ISL1, PRR5-ARHGAP8, JCAD, RENBP, RP11-632C17__A.1,
TIMCC, TMEM97, TFG, HERPUD1, LARGE1, AKAP7, RP11-390M11.1, NRDE2, DYNAP, GALNT7, CCL28, TRIM33, CFAP96, PSMB1, HEPACAM2, RPS3AP6, GFPT2, CDKAL1, PNPLA1, RPS12, RPL13AP6, DYNC1I1, CDH11, PPP1R9A, POC1B,
TMEM156, MLKL, LIMS1, SLC51B, AC110926.4, TAFA1, NOVA1, TXNDC15, ISY1, RP11-763B22.3, FUT4, MAP3K4, ARRDC3, IGHVII-44-3, PCDHGA3, ARID1A, FADS6, AC090154.1, MOCS2, FYB2, SERTAD3, UFM1, ZFAND2A, FGF7, ALG9,
ATF3, ADAMTS16, POLR1D, RP11-567M21.3, SLC33A2, ISLR, TMEM161A, GEM, CARM1LP, ZNF300, FAM193A, CFAP251, CD6, MIR9-1HG, CDK20, JUND, CYP3A4, SLC2A9, MLXIPL, GDPD1, NFIA, MIOX, AC016708.2, DNAJB4, SPMIP8

Transcription factor: FOS (Fos proto-oncogene, AP-1 transcription factor subunit)
